Gibberellin
Homo sapiens, DSigDB

Evidence: text mining of abstracts

Genes named with it (24):
- ABI3 (ABI family member 3): PMID 24326588, 24535906, 24388521, 23581288, 20013031, 23261266
- ANO1 (anoctamin 1): PMID 21803937, 22829147, 24444091, 23590427, 22128331, 20013031
- AURKB (aurora kinase B): PMID 20442373, 22972203, 23252373, 22291200, 22128331, 22992959
- BBS9 (Bardet-Biedl syndrome 9): PMID 22233084, 24576761, 22980641, 24510403, 24369617
- CUP2Q35 (Syndactyly, type I): PMID 21646530, 23400830, 24023067, 23390608, 24569847, 23639970
- CYGB (cytoglobin): PMID 23319637, 22863334, 24374939, 22911627, 22247270, 22476293
- CYP2B6 (cytochrome P450 family 2 subfamily B member 6): PMID 21457373, 22487175, 20692835, 21228464, 21061984
- DCD (dermcidin): PMID 21684034, 20833098, 22590525, 22948663, 21562334, 21562334
- DCLK2 (doublecortin like kinase 2): PMID 24388521, 24388521, 23581288, 23581288, 23224581
- ETF1 (eukaryotic translation termination factor 1): PMID 22458548, 21239643, 24046061, 23888064, 22065257, 20807373
- FBXW10 (F-box and WD repeat domain containing 10): PMID 20716699, 24521922, 22590525, 21323638, 22234040, 19757159
- FES (FES proto-oncogene, tyrosine kinase): PMID 21757455, 24636053, 24081146, 24081146, 24081146
- GPX1 (glutathione peroxidase 1): PMID 21074855, 22064682, 21216576, 21305369, 22009886, 19815399
- HPD (4-hydroxyphenylpyruvate dioxygenase): PMID 22080603, 24532380, 19669952, 21855169, 21640804, 21163960
- LBX1 (ladybird homeobox 1): PMID 19825007, 23882274, 19891706, 24625559, 21951842
- MPO (myeloperoxidase): PMID 20870311, 24803702, 20377685, 24385364, 23354497, 23633231
- MYB (MYB proto-oncogene, transcription factor): PMID 20699403, 24659329, 25018756, 22083650, 23888064, 20622149
- NAA15 (N-alpha-acetyltransferase 15, NatA auxiliary subunit): PMID 20134253, 20943499, 24913054, 21726716, 24100624, 24378220
- NLRP1 (NLR family pyrin domain containing 1): PMID 21450938, 23252373, 21757997, 19669952, 22065257, 20807373
- QRSL1 (glutaminyl-tRNA amidotransferase subunit QRSL1): PMID 20844019, 23739688, 23548780, 23878229, 22102866
- RGL2 (ral guanine nucleotide dissociation stimulator like 2): PMID 23020316, 20093430, 23035751, 23482857, 20956298, 22128331
- RGL3 (ral guanine nucleotide dissociation stimulator like 3): PMID 23482857, 23754415, 22892320, 23425858, 21855169
- SCFD1 (sec1 family domain containing 1): PMID 21455025, 24521922, 21323638, 23818171, 21562334, 21163960
- SLC7A1 (solute carrier family 7 member 1): PMID 21388415, 24385364, 23980654, 21074855, 21937678, 22064682
